NDUFB1 (Homo sapiens): relations recorded in curated interaction databases

NDUFB1 interacts with APP (BioGRID) [PMID 21832049]; ATP5PD (BioGRID) [PMID 31536960]; BCAP31 (BioGRID) [PMID 31536960]; C15orf48 (BioGRID) [PMID 27499296]; C3AR1 (IntAct/BioGRID) [PMID 28514442]; COA3 (BioGRID) [PMID 31536960]; COQ9 (BioGRID) [PMID 27499296]; COX4I1 (BioGRID) [PMID 31536960]; CYB5A (BioGRID) [PMID 31536960]; DNAJC30 (BioGRID) [PMID 33961781]; ECSIT (IntAct/BioGRID) [PMID 26186194, 28514442, 33961781]; EWSR1 (IntAct/BioGRID/HPRD) [PMID 16189514]; GOLT1B (IntAct/BioGRID) [PMID 26496610]; GPR34 (BioGRID) [PMID 33961781]; HNF4A (BIND) [PMID 14988562]; HSCB (IntAct/BioGRID) [PMID 28380382]; MTCH2 (BioGRID) [PMID 31536960]; NDUFA1 (BioGRID) [PMID 33961781]; NDUFA13 (BioGRID) [PMID 33961781]; NDUFA4 (BioGRID) [PMID 27499296]; NDUFA5 (IntAct/BioGRID/HPRD) [PMID 16189514]; NDUFA6 (IntAct) [PMID 12611891]; NDUFA7 (BioGRID) [PMID 33961781]; NDUFA8 (IntAct/BioGRID) [PMID 26186194, 28514442, 33961781]; NDUFA9 (IntAct/BioGRID) [PMID 24344204, 33961781].
NDUFB1 interacts with NDUFAF4 (BioGRID) [PMID 33961781]; NDUFB10 (BioGRID) [PMID 31536960]; NDUFB11 (IntAct/BioGRID) [PMID 28514442, 33961781]; NDUFB3 (BioGRID) [PMID 33961781]; NDUFB5 (IntAct/BioGRID) [PMID 28514442, 33961781]; NDUFB7 (BioGRID) [PMID 33961781]; NDUFB9 (BioGRID) [PMID 31536960]; NDUFC2 (BioGRID) [PMID 33961781]; NDUFS3 (IntAct/BioGRID) [PMID 26186194, 27499296, 28514442]; NDUFS5 (BioGRID) [PMID 33961781]; NDUFS6 (IntAct/BioGRID) [PMID 28514442, 33961781]; NDUFV2 (BioGRID) [PMID 33961781]; NDUFV3 (BioGRID) [PMID 33961781]; OCIAD1 (BioGRID) [PMID 27499296]; SPPL2B (IntAct/BioGRID) [PMID 28514442, 33961781].
NDUFB1 is affected by FAD (IntAct) [PMID 14681455, 16756485, 16828051, 24344204, 30030361]; FMN(3-) (IntAct) [PMID 14681455, 16756485, 16828051, 24344204, 30030361]; Fe2S2 iron-sulfur cluster (IntAct) [PMID 14681455, 16756485, 16828051, 24344204, 30030361]; Fe4S4 iron-sulfur cluster (IntAct) [PMID 14681455, 16756485, 16828051, 24344204, 30030361]; iron-sulfur cluster (IntAct) [PMID 14681455, 16756485, 16828051, 24344204, 30030361].
NDUFB1 is in a complex with MT-ND1 (IntAct/CORUM) [PMID 12611891, 14681455, 16756485, 16828051, 24344204, 30030361]; MT-ND2 (IntAct/CORUM) [PMID 12611891, 14681455, 16756485, 16828051, 24344204, 30030361]; MT-ND3 (IntAct/CORUM) [PMID 12611891, 14681455, 16756485, 16828051, 24344204, 30030361]; MT-ND4 (IntAct/CORUM) [PMID 14681455, 15317750, 16756485, 16828051, 24344204, 30030361]; MT-ND4L (IntAct/CORUM) [PMID 12611891, 14681455, 16756485, 16828051, 24344204, 30030361]; MT-ND5 (IntAct/CORUM) [PMID 12611891, 14681455, 15317750, 16756485, 16828051, 24344204 and 1 more]; MT-ND6 (IntAct/CORUM) [PMID 12611891, 14681455, 16756485, 16828051, 24344204, 30030361]; NDUFA1 (IntAct/CORUM) [PMID 12611891, 14681455, 16756485, 16828051, 24344204, 30030361]; NDUFA10 (IntAct/CORUM) [PMID 12611891, 14681455, 16756485, 16828051, 24344204, 30030361]; NDUFA11 (IntAct/CORUM) [PMID 12611891, 14681455, 16756485, 16828051, 24344204, 30030361]; NDUFA12 (IntAct/CORUM) [PMID 12611891, 14681455, 16756485, 16828051, 24344204, 30030361]; NDUFA13 (IntAct/CORUM) [PMID 12611891, 14681455, 16756485, 16828051, 24344204, 30030361]; NDUFA2 (IntAct/CORUM) [PMID 12611891, 14681455, 16756485, 16828051, 24344204, 30030361]; NDUFA3 (IntAct/CORUM) [PMID 12611891, 14681455, 16756485, 16828051, 24344204, 30030361]; NDUFA4 (CORUM) [PMID 12611891, 15317750]; NDUFA5 (IntAct/CORUM) [PMID 12611891, 14681455, 16756485, 16828051, 24344204, 30030361]; NDUFA6 (IntAct/CORUM) [PMID 12611891, 14681455, 16756485, 16828051, 24344204, 30030361]; NDUFA7 (IntAct/CORUM) [PMID 12611891, 14681455, 16756485, 16828051, 24344204, 30030361]; NDUFA8 (IntAct/CORUM) [PMID 12611891, 14681455, 16756485, 16828051, 24344204, 30030361]; NDUFA9 (IntAct/CORUM) [PMID 12611891, 14681455, 16756485, 16828051, 24344204, 30030361]; NDUFAB1 (IntAct/CORUM) [PMID 12611891, 14681455, 15317750, 16756485, 16828051, 24344204 and 1 more]; NDUFB10 (IntAct/CORUM) [PMID 12611891, 14681455, 15317750, 16756485, 16828051, 24344204 and 1 more]; NDUFB11 (IntAct/CORUM) [PMID 12611891, 14681455, 15317750, 16756485, 16828051, 24344204 and 1 more]; NDUFB2 (IntAct/CORUM) [PMID 12611891, 14681455, 15317750, 16756485, 16828051, 24344204 and 1 more]; NDUFB3 (IntAct/CORUM) [PMID 12611891, 14681455, 15317750, 16756485, 16828051, 24344204 and 1 more].
NDUFB1 is in a complex with NDUFB4 (IntAct/CORUM) [PMID 12611891, 14681455, 15317750, 16756485, 16828051, 24344204 and 1 more]; NDUFB5 (IntAct/CORUM) [PMID 12611891, 14681455, 15317750, 16756485, 16828051, 24344204 and 1 more]; NDUFB6 (IntAct/CORUM) [PMID 12611891, 14681455, 15317750, 16756485, 16828051, 24344204 and 1 more]; NDUFB7 (IntAct/CORUM) [PMID 12611891, 14681455, 15317750, 16756485, 16828051, 24344204 and 1 more]; NDUFB8 (IntAct/CORUM) [PMID 12611891, 14681455, 15317750, 16756485, 16828051, 24344204 and 1 more]; NDUFB9 (IntAct/CORUM) [PMID 12611891, 14681455, 15317750, 16756485, 16828051, 24344204 and 1 more]; NDUFC1 (IntAct/CORUM) [PMID 12611891, 14681455, 16756485, 16828051, 24344204, 30030361]; NDUFC2 (IntAct/CORUM) [PMID 12611891, 14681455, 15317750, 16756485, 16828051, 24344204 and 1 more]; NDUFS1 (IntAct/CORUM) [PMID 12611891, 14681455, 16756485, 16828051, 24344204, 30030361]; NDUFS2 (IntAct/CORUM) [PMID 12611891, 14681455, 16756485, 16828051, 24344204, 30030361]; NDUFS3 (IntAct/CORUM) [PMID 12611891, 14681455, 16756485, 16828051, 24344204, 30030361]; NDUFS4 (IntAct/CORUM) [PMID 12611891, 14681455, 16756485, 16828051, 24344204, 30030361]; NDUFS5 (IntAct/CORUM) [PMID 12611891, 14681455, 16756485, 16828051, 24344204, 30030361]; NDUFS6 (IntAct/CORUM) [PMID 12611891, 14681455, 16756485, 16828051, 24344204, 30030361]; NDUFS7 (IntAct/CORUM) [PMID 12611891, 14681455, 16756485, 16828051, 24344204, 30030361]; NDUFS8 (IntAct/CORUM) [PMID 12611891, 14681455, 16756485, 16828051, 24344204, 30030361]; NDUFV1 (IntAct/CORUM) [PMID 12611891, 14681455, 16756485, 16828051, 24344204, 30030361]; NDUFV2 (IntAct/CORUM) [PMID 12611891, 14681455, 16756485, 16828051, 24344204, 30030361]; NDUFV3 (IntAct/CORUM) [PMID 12611891, 14681455, 16756485, 16828051, 24344204, 30030361].